negative regulation of fibroblast growth factor receptor signaling pathway involved in ureteric bud formation (GO:2000703)
Mus musculus, miEAA, GO Annotations indirect mature

microRNAs (1):
- mmu-miR-1894-5p
